# Disproportionate prominence of the femoral medial condyle

Organism: Homo sapiens
Source: Human Phenotype Ontology gene annotations

Genes with this phenotype in their diseases (1):
- LMX1B (LIM homeobox transcription factor 1 beta): nail-patella syndrome (OMIM:161200)

Identifier: HP:0006437
Parent terms: is a Abnormal femur morphology
